GO0001756 somitogenesis
Homo sapiens, miEAA, miRWalk GO mature

microRNAs (91):
- hsa-miR-375-3p
- hsa-miR-183-5p
- hsa-miR-205-5p
- hsa-miR-331-3p
- hsa-miR-214-3p
- hsa-miR-92b-3p
- hsa-miR-181d-5p
- hsa-miR-149-5p
- hsa-miR-92a-3p
- hsa-miR-148b-3p
- hsa-let-7a-5p
- hsa-miR-125a-5p
- hsa-miR-608
- hsa-miR-429
- hsa-miR-204-5p
- hsa-miR-605-5p
- hsa-let-7f-5p
- hsa-miR-30a-3p
- hsa-miR-615-3p
- hsa-miR-380-5p
- hsa-miR-10b-5p
- hsa-miR-125b-5p
- hsa-miR-222-3p
- hsa-miR-26b-5p
- hsa-miR-140-5p
- hsa-miR-142-3p
- hsa-miR-128-3p
- hsa-miR-148a-3p
- hsa-miR-155-5p
- hsa-miR-101-3p
- hsa-miR-200b-3p
- hsa-miR-25-3p
- hsa-miR-23b-3p
- hsa-miR-138-5p
- hsa-miR-1285-3p
- hsa-miR-18b-5p
- hsa-miR-194-5p
- hsa-let-7b-5p
- hsa-miR-186-5p
- hsa-miR-320a-3p
- hsa-miR-612
- hsa-miR-124-3p
- hsa-miR-132-3p
- hsa-miR-130b-5p
- hsa-miR-485-5p
- hsa-miR-200a-3p
- hsa-miR-940
- hsa-miR-221-3p
- hsa-miR-210-3p
- hsa-miR-30a-5p
- hsa-miR-18a-5p
- hsa-miR-374a-5p
- hsa-miR-30c-5p
- hsa-miR-3144-3p
- hsa-miR-192-5p
- hsa-miR-17-5p
- hsa-miR-27a-3p
- hsa-miR-455-3p
- hsa-miR-30d-5p
- hsa-miR-122-5p
- hsa-miR-378a-3p
- hsa-miR-98-5p
- hsa-miR-150-5p
- hsa-miR-421
- hsa-miR-21-5p
- hsa-miR-1-3p
- hsa-miR-103a-3p
- hsa-miR-504-5p
- hsa-miR-200c-3p
- hsa-miR-215-5p
- hsa-miR-454-3p
- hsa-miR-182-5p
- hsa-miR-181b-5p
- hsa-miR-15a-5p
- hsa-miR-324-5p
- hsa-miR-1226-3p
- hsa-miR-101-5p
- hsa-miR-193b-3p
- hsa-miR-877-5p
- hsa-miR-16-5p
- hsa-miR-100-5p
- hsa-miR-19b-3p
- hsa-miR-181a-5p
- hsa-miR-335-5p
- hsa-miR-153-3p
- hsa-miR-562
- hsa-miR-141-3p
- hsa-miR-9-5p
- hsa-miR-374b-5p
- hsa-miR-34a-5p
- hsa-miR-1236-3p
